# kdm2bb

Organism: Danio rerio
Source: FishEnrichr library GO Biological Process 2018
Set type: genes annotated to a Gene Ontology biological process

Genes (53):
- cebp1 (CCAAT/enhancer binding protein (C/EBP) 1)
- dpy30 (dpy-30 histone methyltransferase complex regulatory subunit)
- lmo2 (LIM domain only 2 (rhombotin-like 1))
- naca (nascent polypeptide associated complex subunit alpha)
- cecr2 (CECR2 histone acetyl-lysine reader)
- prkcbb (protein kinase C, beta b)
- ephx2 (epoxide hydrolase 2, cytoplasmic)
- cpsf1 (cleavage and polyadenylation specific factor 1)
- arhgef3 (Rho guanine nucleotide exchange factor 3)
- rtkn2 (rhotekin 2)
- sae1 (SUMO1 activating enzyme subunit 1)
- ube2ib (ubiquitin-conjugating enzyme E2Ib)
- meis1b (Meis homeobox 1 b)
- ddx46 (DEAD-box helicase 46)
- chrd (chordin)
- slc4a1a (solute carrier family 4 member 1a (Diego blood group))
- fgf1a (fibroblast growth factor 1a)
- gpr183a (G protein-coupled receptor 183a)
- mycb (MYC proto-oncogene, bHLH transcription factor b)
- cdx1a (caudal type homeobox 1a)
- usb1 (U6 snRNA biogenesis 1)
- slc11a2 (solute carrier family 11 member 2)
- ptger4a (prostaglandin E receptor 4 (subtype EP4) a)
- kmt2a (lysine methyltransferase 2A)
- kif1b (kinesin family member 1B)
- rpl22l1 (ribosomal protein L22-like 1)
- fgf21 (fibroblast growth factor 21)
- max (myc associated factor X)
- cbx6b (chromobox 6b)
- suv39h1b (SUV39H1 histone lysine methyltransferase b)
- cxcl12b (C-X-C motif chemokine ligand 12b)
- dkc1 (dyskerin pseudouridine synthase 1)
- hdac9a (histone deacetylase 9a)
- rps24 (ribosomal protein S24)
- cbfb (core-binding factor subunit beta)
- ak2 (adenylate kinase 2)
- lclat1 (lysocardiolipin acyltransferase 1)
- cxxc1a (CXXC finger protein 1a)
- smarcc1a (SWI/SNF related BAF chromatin remodeling complex subunit C1a)
- ak3 (adenylate kinase 3)
- satb1b (SATB homeobox 1b)
- npas4l (neuronal PAS domain protein 4 like)
- psmd13 (proteasome 26S subunit, non-ATPase 13)
- cxxc1b (CXXC finger protein 1b)
- bmp4 (bone morphogenetic protein 4)
- pdzk1ip1 (PDZK1 interacting protein 1)
- tbx20 (T-box transcription factor 20)
- ube2ia (ubiquitin-conjugating enzyme E2Ia)
- selp (selectin P)
- rps7 (ribosomal protein S7)
- idh1 (isocitrate dehydrogenase (NADP(+)) 1)
- wnt16 (wingless-type MMTV integration site family, member 16)
- dlst (dihydrolipoamide S-succinyltransferase)
